# ZNF132 (zinc finger protein 132)

Organism: Homo sapiens
Source: DoRothEA, low-confidence levels D and E
Confidence scale: A (highest, curated) to E (lowest, predicted from motifs or co-expression)

Confidence E, positive mode of regulation (131):
AAAS AARS2 ABCB8 ASB16 BBS10 BLZF1 BTRC C19orf44 C2CD3 CCDC121 CEP41 CEP89 COG8 COQ5 CRELD1 DFFA DPH5 DROSHA DZIP3 EIF2B3 ERCC4 ERI2 FAM120AOS FAN1 FANCF
FERRY3 FOCAD GABPB2 GEMIN6 GGCX GIN1 HEATR6 HEMK2 IFT46 ITFG2 JRK JRKL KBTBD6 KBTBD7 KIF3A KLHL9 L3MBTL2 LARS2 LCMT2 LMAN2L LMLN MCMDC2 MED7 MPI MRPS27
MTERF3 MTNAP1 MTO1 NCDN NME6 NMNAT1 NMT1 NVL OMA1 PEX12 PNPO PREPL PTCD2 RAD51C RPGRIP1L RSPH3 SAMD15 SENP8 SIAE SUPT20H TFCP2 THNSL1 THTPA TMCO6 TMEM260
TOGARAM1 TRIM68 TRMT1L TSEN2 TSPAN31 UBE3B VCF2 WDCP WDR31 WDR5B ZBED8L ZFHX2 ZFP3 ZFP37 ZFP41 ZFP62 ZKSCAN3 ZKSCAN5 ZKSCAN7 ZNF135 ZNF174 ZNF181 ZNF2 ZNF214 ZNF285
ZNF320 ZNF329 ZNF41 ZNF454 ZNF473 ZNF485 ZNF501 ZNF544 ZNF550 ZNF561 ZNF572 ZNF585A ZNF585B ZNF594 ZNF616 ZNF619 ZNF623 ZNF627 ZNF691 ZNF772 ZNF774 ZNF776 ZNF780B ZNF788P ZNF793
ZNF816 ZNF844 ZNF879 ZSCAN20 ZSCAN22 ZSCAN26
